# thymus epithelium morphogenesis

Organism: Gallus gallus
Source: Gene Ontology annotations
Aspect: biological process
Evidence codes: IEA electronic annotation

The process in which the thymus epithelium is generated and organized.

Genes annotated directly (1):
- FOXN1 (forkhead box N1): involved in, IEA

Identifier: GO:0097536
Synonyms: thymic epithelium morphogenesis
Parent terms: is a morphogenesis of an epithelium; part of thymus development
